Organism: Mus musculus
Source: Mouse Genome Informatics, Mammalian Phenotype annotations of single-gene genotypes

Genes whose perturbation gives this phenotype (9):
- 1700067K01Rik (RIKEN cDNA 1700067K01 gene): 1700067K01Rik<tm2a(KOMP)Wtsi>/1700067K01Rik<tm2a(KOMP)Wtsi>
- B9d2 (B9 protein domain 2): B9d2<tm1a(EUCOMM)Wtsi>/B9d2<tm1a(EUCOMM)Wtsi>
- Chst11 (carbohydrate sulfotransferase 11): Chst11<tm1a(KOMP)Wtsi>/Chst11<tm1a(KOMP)Wtsi>
- Chtop (chromatin target of PRMT1): Chtop<tm1a(EUCOMM)Wtsi>/Chtop<tm1a(EUCOMM)Wtsi>
- Nsun2 (NOL1/NOP2/Sun domain family member 2): Nsun2<tm1a(EUCOMM)Wtsi>/Nsun2<tm1a(EUCOMM)Wtsi>
- Setd5 (SET domain containing 5): Setd5<tm1a(EUCOMM)Wtsi>/Setd5<+>
- Slc25a20 (solute carrier family 25 (mitochondrial carnitine/acylcarnitine translocase), member 20): Slc25a20<tm1a(EUCOMM)Wtsi>/Slc25a20<tm1a(EUCOMM)Wtsi>
- Traf6 (TNF receptor-associated factor 6): Traf6<tm2a(EUCOMM)Wtsi>/Traf6<tm2a(EUCOMM)Wtsi>
- Trp53bp2 (transformation related protein 53 binding protein 2): Trp53bp2<tm1Xlu>/Trp53bp2<tm1Xlu> PMID:27447114

Phenotype: ductus venosus stenosis
abnormal narrowing or constriction of the lumen of the embryonic connection between the portal vein and inferior vena cava formed by the left umbilical vein that allows oxygenated blood to bypass the developing liver during the time when this connection is normally open; this normally closes during develpment to adulthood
Identifier: MP:0013842
Synonyms: narrowing of ductus venosus
Parent terms: is a abnormal ductus venosus morphology; is a vein stenosis
